Organism: Danio rerio
Source: FishEnrichr library KEGG 2019
Set type: genes taking part in a curated pathway

Genes (16):
- aldh1a3 (aldehyde dehydrogenase 1 family, member A3)
- aldh3b1 (aldehyde dehydrogenase 3 family, member B1)
- aldh3b4 (aldehyde dehydrogenase 3 family, member B4)
- aoc2 (amine oxidase copper containing 2)
- ddc (dopa decarboxylase)
- got1 (glutamic-oxaloacetic transaminase 1, soluble)
- got2a (glutamic-oxaloacetic transaminase 2a, mitochondrial)
- got2b (glutamic-oxaloacetic transaminase 2b, mitochondrial)
- hpda (4-hydroxyphenylpyruvate dioxygenase a)
- hpdb (4-hydroxyphenylpyruvate dioxygenase b)
- il4i1 (interleukin 4 induced 1)
- maoa (monoamine oxidase a)
- mif (macrophage migration inhibitory factor)
- pah (phenylalanine hydroxylase)
- si:ch211-127i16.2 (si:ch211-127i16.2)
- tat (tyrosine aminotransferase)

Gene set: Phenylalanine metabolism
